PMC6503873-aging-11-101904-s002.xlsx-BL O Vs ECC O-Up-regulated Genes
Homo sapiens, Enrichr library Rummagene signatures

Study: PMC6503873
Set type: gene sets mined from supplementary tables of open-access papers
Resource: https://rummagene.com/

Labelled up (683):
HDAC9 TEK DYRK1A STARD13 MAP3K9 TNFRSF10C PITPNB RELT PPAT YES1 KLHL29 WARS1 MAP3K14 KLF11 TNFRSF10B RCAN1 PANX1 SLCO5A1 RRAS2 PRDM2 POLR1A SLC3A2 RBM12 CACHD1 BCL2L11
SOX4 ABCB4 SLC25A5 POLR1F RBPMS GABARAPL3 FAM177A1 ABHD3 SLC4A7 LOXL2 ZFC3H1 HEY1 KLHL40 DNAJA4 ETS2 BAG3 DDX5 RUNX1 CNKSR2 SHB EOGT RNF146 ITIH4 SIK1 TNFRSF10D
GRWD1 LITAF TNFRSF1B QKI SUN2 LPCAT3 MAPRE2 KIAA1671 DNAJB5 RCC2 FOS ZNF385B CPED1 FBXO3 CHSY1 MYL12A CCN1 GTPBP4 HOMER2 ACSS3 ZYX PRKG1 ZNF207 GNG12 SRPK2
YWHAQ DUSP10 ARID5A LIMS1 MAP2K3 SYNPO2 CSPG4 BZW1 CD44 PSMD12 PLK2 PLOD2 PPP1R27 ATF3 FLNB PLEKHO2 GJA1 TMEM263 ARHGEF15 BMAL1 CHST3 PES1 ARPP19 NUP188 LPP
JAG1 DDX3X CD68 OSBPL8 USP54 RNF34 FRMD3 NOP58 ARMCX1 NT5DC3 SLC7A1 PAICS WEE1 ARHGAP17 UBE2J1 PRAG1 KPNA1 COQ10B COBLL1 TUBA1C PITX1 SYNJ2 NOCT PVR APBB2
ACSL3 IFITM2 EIF2AK3 UBR7 FGFR1 PAK1IP1 MIB1 CPT1A HHATL IL6R COL4A2 ZC3H12A SMG1 ANXA2 NEDD4 GBP2 CD248 CITED2 MAT2A CYP1B1 TRPM7 DAPK3 RIMKLB PPP1R16B PDE12
WIPF3 RHEB MUSTN1 FST FLRT2 LONRF3 ZNF274 MXD1 DGKD TNPO1 GNL3 FABP4 ITPKB RAB15 GCLM NIFK SRSF7 NPNT ADM TSPAN15 COLQ FASN PLAU CDK4 FLNC
TKT BAZ1A SRSF10 XPR1 CERS6 PRNP TBX3 CYFIP1 DDX21 RELL1 LARP4 TMEM63B MSN WDR1 PXDC1 RNF149 SMC5 PPP2R1B PAQR9 FNIP2 DSEL EEIG1 CCSER2 ERO1A AAK1
ESRRG PPARGC1B COA7 MARS2 TMED5 LYPLAL1 WDFY1 CES3 CTR9 PLPP1 CSRNP2 JMJD1C ACOT9 JUNB DNTTIP2 COL4A1 OAF MYF6 CMIP PDE4D LYAR FEM1B MYO1E ASB5 STX3
ARRDC4 ADGRL4 DYNLT1 IL15RA ANKRD13A LIG4 ITPRIP POU2F1 TFPI ANKRD37 RIPOR2 DLC1 ARHGEF12 KCNQ4 ZBTB43 ZFP36L1 EGLN3 ANXA2P2 G2E3 SIRT1 SGMS2 KDM5B OTUD7B ATP2B1 IER3
SFPQ NEXN VEGFA CSF1 ATP13A3 AMPD2 ANGPTL2 MAPK1IP1L FAM110B NT5C2 SELENOI STX12 PNPLA8 EIF4G2 XIRP1 FAM13A ENAH STRN VPS37A METTL1 PTGER4 BACH2 ZNF532 TM4SF1 RBM20
CENPN CSRP3 METRNL SOCS6 ZDHHC18 ASAP1 TANC1 BYSL HBEGF TRAF1 ABI1 ST3GAL6 PLEKHG2 SNN TMEM38B SLC66A1 SERTAD1 UBA2 KIFC3 RFLNB OSBPL9 TLE4 TIMP1 AMOTL1 CHD1
NFIL3 ADAMTS1 POLR1C SEMA6B TSC22D2 RICTOR BCL3 SPAG9 IRS2 SPTSSA ZNF146 PPP1R18 DDX3Y PPRC1 FNDC3B ACTN1 GATAD2A RAB21 SH3RF1 DHX15 CRY1 CEMIP2 IQGAP1 WDR3 TRIM38
NKX3-1 FRMD8P1 TRA2B MYH9 ABCA5 TNFRSF10A POLR2A SEC61A1 OSMR STOM MGAT3 AKIRIN2 SPPL2A MIDN S1PR3 PCGF5 ARVCF UGCG TP53INP2 MAPRE1 BACH1 FUS ZNF608 CDK17 SDC4
TET3 FNIP1 TOP1 AZIN1 XIRP2 DDX17 CHST15 SPEN ZBTB20 PPP2R5A ACTR3B IFNGR1 TNFAIP3 MTERF2 HSPA1L ITGAV HSPB1 AUTS2 MDM2 PDGFB NANP ABRA CDC37L1 PAK2 DUSP6
IL12RB2 TP53 ZBED5 ALPK3 NATD1 NUDT4 SORT1 TXLNG ERRFI1 ETV5 PPTC7 UTP25 EGR1 BTG1 SCN3B KPNA2 NOB1 BMP2K HNRNPAB KIF21A MYL12B HMOX1 AEN ELOVL5 PPM1B
TYMP NSMCE4A MNDA PLCXD1 ZNRF3 ICAM1 RUSC2 KLF5 BMP6 SLC30A7 GBP3 PPARGC1A EIF4E HSPB7 ATG14 NFAT5 RRAD NMT2 NFKB2 RAP1BL PUM3 CNOT12 CLIC4 HSPA1A PDCD11
PPP2CB ATF1 NOP16 RARA PHC2 PTPN3 PI4KB IPMK DNMBP PYHIN1 SLC39A10 ALDH1A3 NID2 ARMCX4 BBS5 IFITM3 SIK3 JUND PTBP3 NAA15 ROBO4 CPEB4 RUBCN IL18 EWSR1
GPSM2 DIMT1 SUSD6 RRS1 HNRNPU MAST4 SRXN1 PHLPP2 GADD45A TRIM55 GSK3B SRSF6 SLC22A5 TNFRSF12A UGGT1 ARID5B KLF6 LRATD2 MYO10 NRAP OGT ZMIZ1 RNF115 GUCY1B1 ATP11B
FILIP1 EDARADD GRAMD2B THBD CORO1C MAP4K3 LIPE PXDN BCAR1 IGFBP2 CCNL1 PHLDA1 GADD45B RALGAPA1 PPP2CA RANBP2 MAFK GABARAPL1 SMURF2 HOOK3 CNN1 RAP1B TGIF1 RNF103 SEMA6D
GSDME RELB COL5A3 PKIG CRYAB SIK2 ABCE1 PHLDB2 RNF38 SLMAP RCL1 BLOC1S6 OTUD1 HSPA5 LMCD1 NAB1 KIAA1217 HSPA12A RRP12 MAST2 DLG5 IL1R1 TNC CRIM1 WDR43
THOC6 FBXO10 ATP1A1 DHX33 NNMT SH2B3 TBL2 SRSF8 AMD1 IFRD1 CSNK1A1 FYTTD1 JAK2 USP12 RSPO3 FRMD8 SLC17A5 LRRC32 DOT1L MYOG SLC9A1 P4HA1 SOCS7 NOP2 TMEM168
TSNAX SPRED1 PNO1 LPGAT1 TGFB2 EVA1B GAREM1 DUSP14 DYNLT3 IRF2BPL STARD8 SEH1L SLC36A1 DNAJA1 PALMD URB2 CHD2 MIEF2 TPM4 CDKN1A ZNF326 SMAD1 SGK1 CYLD ACTN2
ZFAND5 FHL2 LMTK2 SATB2 UGDH DDAH1 NCEH1 PDK4 CSRNP1 TRAFD1 PRKAG2 SAMD4A HSPB8 PLEKHO1 ANGPT2 CAMSAP2 GBP1 ELF1 LRRC8B ATP2B4 ZBTB21 CLIP1 PREPL SEC24A ERO1B
PLEKHA1 SDCBP GABPB1 FADS3 FMNL2 ZNF462 PTPN1 BMPR1A ACTC1 ANXA3 CDR2 ARHGAP23 TRMT11 VASN ELN CNOT9 RASSF5 PFN2 ZNF507 KDR ZNF697 EGLN1 MFGE8 CEP170B TJP1
SRSF5 DIAPH1 TBC1D15 LAMC1 AFF4 RASSF8 ENDOD1 ITSN2 RBM15 RNFT1 ARL5B USP28 ARHGEF2 CREB5 CLCN5 ZNF516 ABCC1 HNRNPH1 HEYL NRP1 FUBP1 BCL9 ZDHHC17 SAT1 AMPD3
NAA25 CTNNAL1 PIM1 ABHD2 RND3 EAF1 PICALM UBR5 THBS1 DUSP16 UCK2 URGCP UPP1 NKRF DNAJB4 STK17B ANKRD1 E2F3 NR4A3 RASAL2 ANKRD17 FBXW7 GOLIM4 KLHL34 TP63
SCD DUSP8 SPRY4 MAFF SORBS1 VGLL2 TP53BP2 HSPA1B
